Organism: Homo sapiens
Source: Enrichr library DSigDB
Set type: genes related to a drug: targets, kinase assay hits, perturbation signatures and literature links
Resource: http://tanlab.ucdenver.edu/DSigDB/DSigDBv1.0/

Genes (24):
ACSM3 ADAM10 AHR APP AR ATAD5 ATP8A2 BCL2 CACNA1S CASP3 CDT1 CYREN DDR2 EDN1 INS LDHA NR1H4 NR3C1 NSD2 PRKN RHO SLC25A20 TDP1 TNF

Gene set: nimodipine BOSS
